Organism: Homo sapiens
Source: Harmonizome dataset CCLE Cell Line Gene Expression Profiles
Set type: cell line
Association: gene-cell line associations by differential expression of gene across cell lines
Measurement: gene expression by microarray

High expression (120):
ATG16L1, SCG2, SMG1, THUMPD1, NMUR2, RASAL2, B4GALT6, SUSD2, GTF2H5, THBD, ZFP57, UBFD1, BMERB1, VWA1, TMC7, NGEF, GFPT2, HYAL4, FRMD8, VIPR1, CALHM3, FNDC3B, DSC2, CMKLR1, N4BP2,
RALB, IGFBP1, NDUFAB1, HCN1, CALCR, PF4V1, PLA2R1, SFR1, LINC01465, ARHGAP26, CXCL5, CAMK2D, STEAP2, RBBP8, KIAA1755, FAF2, SLC5A3, COL13A1, VPS35L, EML4, CDHR2, EFNB2, THSD7A, FBXW11, METTL9,
CH25H, ARL4C, BOC, EIF5A2, ARHGAP18, EDEM3, RSPH14, SLC4A7, RSPO2, CRMA, DIRAS3, DPYD, AKAP12, ANPEP, DCTN5, SEC16B, APLNR, TIMP4, SPRY4, LHX1, CHRNA9, ITPRID2, CCK, CRH, CXCL6,
SLC2A2, CPVL, WSCD2, ITPRIPL2, MED7, SLK, LOC728024, CEP126, DPY19L1, CNIH3, STN1, ETV5, MMP7, NTSR1, SPRY1, SCNN1G, SAMD15, PALB2, STRA6, SEC23IP, DISP2, SCNN1B, LAT, GPCPD1, KCNH2,
FGD5, CLINT1, SHC1, HAPSTR1, CLEC1A, BEGAIN, CEP20, TMEM131, B3GNT5, LIPH, CYP3A5, PPP1R14A, GRIN2A, KRTAP9-9, SLC20A1, ALG1, SLC15A1, SLC67A1-AS, SULF2, UBN1

Low expression (276):
FKTN, TMEM38B, ZNF653, LINC00862, FASN, SLC44A1, WDR83, ME2, YJU2B, MEFV, SNHG12, RBP5, POU3F2, WFDC13, METTL26, WDR18, LOC400958, LYL1, SKA1, REG1A, RAB40A, CIAO3, SPSB3, NUBP2, DSPP,
HRH2, GSC2, ZNF598, ATP5F1D, LOC100129476, DDX49, ADAT3, YARS1, FGF17, MIEF2, MPV17L2, HES7, PIN1P1, CCR6, ILKAP, NOL12, MAP2K4, CIITA, ZDHHC18, RNF151, PAGE5, LINC00242, CCRL2, SPN, MEX3C,
SNORA61, LOC100288123, HOOK2, PPIEL, FBXW9, IGHV1-2, SGSM3, ADH7, RRP7A, TSSK6, ZNF763, PAGE4, ADGRA1, FZR1, KLK14, RND1, IFNK, PICK1, ADPRM, CLPP, GNAO1-AS1, ATP1B4, TIMM44, LONP1, TOP3A,
FIP1L1, ANKRD24, MMP15, LOC100130452, S1PR2, KIAA1614, CC2D1A, MEIS3, NEXN-AS1, LOC151484, UBA52, TRMU, PCDHA10, PPP1R7, FAM99B, RHCG, MRPS34, DES, TRMT44, CTXN3, GSDMB, CTNND2, UCK1, GRIN1, ARHGEF18,
SPESP1, PODN, INSL4, RAB3A, UPB1, RGS9BP, TSPAN16, USHBP1, SUPT4H1, IZUMO4, DOT1L, DSCR4, EEF2, C20orf181, WDR24, TNPO2, EVI5L, IGHV4-31, WIZ, LOC286177, GALR1, ZBTB17, RASSF1, ATP5IF1, MRPS22,
DESI1, ABCC13, EIF3G, TMEM165, RHOT2, PPP1R8, WDR93, TRNAU1AP, KANK3, SACK1C, CRABP1, IGHM, LTB4R2, YIPF2, ATG4B, SNU13, SMAD4, PGM2, NEUROG2, MFSD12, EYA3, RANGAP1, UPF1, TIMM29, SORCS3,
BTBD6, LRIT1, CDH7, TUBA3C, DNM2, PWWP3B, TPRN, PHLPP1, NKX6-1, SELENOO, FAM32A, TMEM11, CNTROB, AMELY, RHBDL1, THOP1, GYPE, IGSF11-AS1, PCDHA6, TBL3, KCNH6, IL1RN, A2ML1, ABRACL, ELAC2,
BABAM1, SMDT1, MED26, MAN2B1, MRPL4, ZSWIM7, TMPRSS6, ANKRD35, HEMK1, PSCA, HAUS8, TMEM31, LPL, LRATD1, NXPH4, TBX21, PPY2P, ELAVL3, MAU2, RP1L1, RBP2, MLLT1, ANKRD19P, DENND6B, IGKV4-1,
FOXRED2, PRR14L, SMOC2, PHF5A, RPL36, LOC100130357, PCGF3, BHLHE22, STARD5, DUSP28, CD33, VWA5B2, LOC100131655, FBXL12, NUDT9P1, SLC14A1, GPN2, ZNF561, LINC00445, CD8B, CFHR5, LRP5L, COPB2, CLASRP, MIIP,
NKX2-1, RPA2, LOC100128239, CYP4F8, LY6G6D, FAM171A2, IQCF5, TSR3, QRICH2, GTPBP1, AMER2, SNHG9, TIMM22, RABL6, SMAD9, RANBP3, GDNF, ZCCHC17, TEX13A, FARS2, ALPL, NDUFS7, C9orf85, SESN2, TRIM35,
DHH, CDC34, RNF126, CCDC124, BEND2, ZNF521, PISD, SIRT6, TAB1, AMPD1, ATXN10, ANKS1A, MVD, MAGEA1, STUB1, XAB2, PIM3, ZNF317, GFER, SPEF1, APTX, TELO2, CFAP100, SIN3B, CD79B,
FBXO7

Gene list: NCIH2405
disease: adenocarcinoma; non-small cell lung cancer (lung primary) (Cell Line Ontology, CLO_0008075)
